GO term: protein kinase C signaling
Species: Sus scrofa
Database: Gene Ontology annotations
Description: A series of reactions, mediated by the intracellular serine/threonine kinase protein kinase C, which occurs as a result of a single trigger reaction or compound.
Identifier: GO:0070528
Synonyms: PKC signal transduction; protein kinase C signal transduction
Parent terms: is a intracellular signal transduction
Aspect: biological process
Evidence codes: IEA electronic annotation

Genes annotated directly (1):
- PRKCA (protein kinase C alpha): involved in, IEA
